Organism: Mus musculus
Source: Alliance of Genome Resources disease annotations
Evidence codes: IEA electronic annotation

Associated genes (1):
- Polg (polymerase (DNA directed), gamma): implicated via orthology, IEA based on POLG (Hsa)

Disease: sensory ataxic neuropathy, dysarthria, and ophthalmoparesis
A mitochondrial metabolism disease characterized by mitochondrial dysfunction resulting in adult onset of sensory ataxic neuropathy, dysarthria, and progressive external ophthalmoparesis that has material basis in homozygous or compound heterozygous mutation in POLG on 15q26.1.
Identifier: DOID:0111276
Synonyms: ataxia neuropathy spectrum; ATAXIA NEUROPATHY SPECTRUM DISORDERS; autosomal recessive sensory ataxic neuropathy with mitochondrial DNA deletions; EPM5; MIRAS; mitochondrial recessive ataxia syndrome
Parent terms: is a autosomal recessive disease; is a motor peripheral neuropathy; is a ophthalmoplegia; is a mitochondrial metabolism disease; is a progressive myoclonus epilepsy; is a Dysarthria
